protein serine kinase activity
Candida dubliniensis CD36, Gene Ontology annotations

Catalysis of the reactions: ATP + protein serine = ADP + protein serine phosphate.

Identifier: GO:0106310
Synonyms: protein-serine kinase activity
Parent terms: is a protein kinase activity
Aspect: molecular function
Evidence codes: IEA electronic annotation

Genes annotated directly (1):
- CKA1 (casein kinase 2 catalytic subunit): enables, IEA
